# immunodeficiency 11B

Organism: Homo sapiens
Source: Alliance of Genome Resources disease annotations
Evidence codes: IAGP association of genotype and phenotype

A T cell deficiency characterized by defects in T-cell activation, increased IgE, eosinophilia and early childhood onset of moderate to severe atopic dermatitis that has material basis in heterozygous mutation in the CARD11 gene on chromosome 7p22.2.

Associated genes (1):
- CARD11 (caspase recruitment domain family member 11): implicated, IAGP

Identifier: DOID:0111958
Synonyms: atopic dermatitis, elevated IgE, and eosinophilia; IMD11B; immunodeficiency 11B with atopic dermatitis
Parent terms: is a autosomal dominant disease; is a T cell deficiency
